Organism: Homo sapiens
Source: Enrichr library PanglaoDB Augmented 2021
Set type: marker genes of a cell type
Resource: https://panglaodb.se/

Genes (144):
- DCLK1 (doublecortin like kinase 1)
- SULT4A1 (sulfotransferase family 4A member 1)
- DUSP26 (dual specificity phosphatase 26)
- PIRT (phosphoinositide interacting regulator of transient receptor potential channels)
- MMD2 (monocyte to macrophage differentiation associated 2)
- LRRTM3 (leucine rich repeat transmembrane neuronal 3)
- PTPN5 (protein tyrosine phosphatase non-receptor type 5)
- CRMP1 (collapsin response mediator protein 1)
- AMER2 (APC membrane recruitment protein 2)
- PHF24 (PHD finger protein 24)
- STMN2 (stathmin 2)
- FKBP1B (FKBP prolyl isomerase 1B)
- SNAP25 (synaptosome associated protein 25)
- CCDC92 (coiled-coil domain containing 92)
- ADCY8 (adenylate cyclase 8)
- SYT4 (synaptotagmin 4)
- ATP2B3 (ATPase plasma membrane Ca2+ transporting 3)
- NDRG4 (NDRG family member 4)
- CALCA (calcitonin related polypeptide alpha)
- FAIM2 (Fas apoptotic inhibitory molecule 2)
- MAP2 (microtubule associated protein 2)
- OPCML (opioid binding protein/cell adhesion molecule like)
- ACTL6B (actin like 6B)
- CADM2 (cell adhesion molecule 2)
- SCN9A (sodium voltage-gated channel alpha subunit 9)
- MAPK4 (mitogen-activated protein kinase 4)
- SCN7A (sodium voltage-gated channel alpha subunit 7)
- SHISA6 (shisa family member 6)
- RBFOX1 (RNA binding fox-1 homolog 1)
- ZDHHC2 (zDHHC palmitoyltransferase 2)
- CACNA1B (calcium voltage-gated channel subunit alpha1 B)
- KIF5A (kinesin family member 5A)
- VSTM2A (V-set and transmembrane domain containing 2A)
- MAP1B (microtubule associated protein 1B)
- ST8SIA3 (ST8 alpha-N-acetyl-neuraminide alpha-2,8-sialyltransferase 3)
- RAB3C (RAB3C, member RAS oncogene family)
- HSPB8 (heat shock protein family B (small) member 8)
- GRM5 (glutamate metabotropic receptor 5)
- ELAVL3 (ELAV like RNA binding protein 3)
- KIF1A (kinesin family member 1A)
- AVIL (advillin)
- SCN10A (sodium voltage-gated channel alpha subunit 10)
- STXBP1 (syntaxin binding protein 1)
- PPFIA2 (PPFI scaffold protein A2)
- DHCR24 (24-dehydrocholesterol reductase)
- LRFN5 (leucine rich repeat and fibronectin type III domain containing 5)
- CLVS2 (clavesin 2)
- PTPRD (protein tyrosine phosphatase receptor type D)
- CALCB (calcitonin related polypeptide beta)
- LRRTM1 (leucine rich repeat transmembrane neuronal 1)
- DRGX (dorsal root ganglia homeobox)
- KCNAB2 (potassium voltage-gated channel subfamily A regulatory beta subunit 2)
- GCNT2 (glucosaminyl (N-acetyl) transferase 2 (I blood group))
- PRDM12 (PR/SET domain 12)
- GRIA2 (glutamate ionotropic receptor AMPA type subunit 2)
- DGKZ (diacylglycerol kinase zeta)
- PRUNE2 (prune homolog 2 with BCH domain)
- CSRNP3 (cysteine and serine rich nuclear protein 3)
- FAM13C (family with sequence similarity 13 member C)
- KCNC1 (potassium voltage-gated channel subfamily C member 1)
- DLG2 (discs large MAGUK scaffold protein 2)
- NEFM (neurofilament medium chain)
- MAP6 (microtubule associated protein 6)
- LSAMP (limbic system associated membrane protein)
- AHNAK2 (AHNAK nucleoprotein 2)
- NOVA1 (NOVA alternative splicing regulator 1)
- SNAP91 (synaptosome associated protein 91)
- PLP1 (proteolipid protein 1)
- NFASC (neurofascin)
- ZNF536 (zinc finger protein 536)
- TAC1 (tachykinin precursor 1)
- GDAP1L1 (ganglioside induced differentiation associated protein 1 like 1)
- ADGRA1 (adhesion G protein-coupled receptor A1)
- VWA5A (von Willebrand factor A domain containing 5A)
- ASTN1 (astrotactin 1)
- KIF1B (kinesin family member 1B)
- TMEM35A (transmembrane protein 35A)
- SLC17A6 (solute carrier family 17 member 6)
- NKAIN2 (sodium/potassium transporting ATPase interacting 2)
- RGS7BP (regulator of G protein signaling 7 binding protein)
- PARM1 (prostate androgen-regulated mucin-like protein 1)
- VAMP1 (vesicle associated membrane protein 1)
- TMEM196 (transmembrane protein 196)
- NICN1 (nicolin 1, tubulin polyglutamylase complex subunit)
- PRPH (peripherin)
- KCTD16 (potassium channel tetramerization domain containing 16)
- ENTREP3 (endosomal transmembrane epsin interactor 3)
- PAK5 (p21 (RAC1) activated kinase 5)
- TCEAL5 (transcription elongation factor A like 5)
- TMEM151B (transmembrane protein 151B)
- NEFH (neurofilament heavy chain)
- GAP43 (growth associated protein 43)
- NCAN (neurocan)
- ERC2 (ELKS/RAB6-interacting/CAST family member 2)
- PLPPR4 (phospholipid phosphatase related 4)
- SLC6A1 (solute carrier family 6 member 1)
- RUFY3 (RUN and FYVE domain containing 3)
- OLFM3 (olfactomedin 3)
- FGF13 (fibroblast growth factor 13)
- TAGLN3 (transgelin 3)
- CREBRF (CREB3 regulatory factor)
- PHYHIPL (phytanoyl-CoA 2-hydroxylase interacting protein like)
- SLITRK1 (SLIT and NTRK like family member 1)
- SNCG (synuclein gamma)
- NACAD (NAC alpha domain containing)
- SCN2A (sodium voltage-gated channel alpha subunit 2)
- RUFY2 (RUN and FYVE domain containing 2)
- CADM3 (cell adhesion molecule 3)
- C11orf87 (chromosome 11 open reading frame 87)
- BRINP1 (BMP/retinoic acid inducible neural specific 1)
- MAGI2 (membrane associated guanylate kinase, WW and PDZ domain containing 2)
- LY6H (lymphocyte antigen 6 family member H)
- TCEAL6 (transcription elongation factor A like 6)
- ATL1 (atlastin GTPase 1)
- CPNE3 (copine 3)
- SH3GL2 (SH3 domain containing GRB2 like 2, endophilin A1)
- CA10 (carbonic anhydrase 10 (inactive))
- ASIC2 (acid sensing ion channel subunit 2)
- AQP4 (aquaporin 4)
- TCEAL7 (transcription elongation factor A like 7)
- SCN3B (sodium voltage-gated channel beta subunit 3)
- DGKH (diacylglycerol kinase eta)
- TMEM179 (transmembrane protein 179)
- TLN2 (talin 2)
- ASXL3 (ASXL transcriptional regulator 3)
- ADGRB3 (adhesion G protein-coupled receptor B3)
- PIEZO2 (piezo type mechanosensitive ion channel component 2)
- GRIA4 (glutamate ionotropic receptor AMPA type subunit 4)
- STMN4 (stathmin 4)
- SYNM (synemin)
- PPP1R1C (protein phosphatase 1 regulatory inhibitor subunit 1C)
- ANK2 (ankyrin 2)
- SYNPR (synaptoporin)
- MAPK10 (mitogen-activated protein kinase 10)
- CNTN2 (contactin 2)
- ADCYAP1R1 (ADCYAP receptor type I)
- ELAVL4 (ELAV like RNA binding protein 4)
- CLGN (calmegin)
- NRXN1 (neurexin 1)
- TCEAL2 (transcription elongation factor A like 2)
- ADD2 (adducin 2)
- GDAP1 (ganglioside induced differentiation associated protein 1)
- SPHKAP (SPHK1 interactor, AKAP domain containing)
- PRKX (protein kinase cAMP-dependent X-linked catalytic subunit)

Set: Trigeminal Neurons
